# MAPK3

Organism: Homo sapiens
Source: Harmonizome dataset KEA Substrates of Kinases
Set type: kinase
Association: substrate-kinase associations from low-throughput or high-throughput phosphoproteomics data
Measurement: association by data aggregation

mitogen-activated protein kinase 3. The protein encoded by this gene is a member of the MAP kinase family. MAP kinases, also known as extracellular signal-regulated kinases (ERKs), act in a signaling cascade that regulates various cellular processes such as proliferation, differentiation, and cell cycle progression in response to a variety of extracellular signals. This kinase is activated by upstream kinases, resulting in its translocation to the nucleus where it phosphorylates nuclear targets. Alternatively spliced transcript variants encoding different protein isoforms have been described. [provided by RefSeq, Jul 2008] (NCBI Entrez Gene Database, 5595)

Genes (213):
RXRA, SMAD4, MKNK1, LRPAP1, ZMYM3, BTG2, PRKCD, ETV6, FGFR1, CBX7, HSPB8, MYLK, CIITA, DAPK1, MCL1, KDM5A, ADAM17, ARHGEF2, MZF1, WWC1, XPO6, MKNK2, MITF, NUP50, CASP9,
PTPN7, NOS2, ILKAP, PPARGC1A, MYB, LIPE, NCKIPSD, PLA2G4A, MAPK3, SULT4A1, RAB5A, PIP5K1C, NCF1, CAD, EGFR, GAP43, BCL2L11, ABI1, PTTG1, NDEL1, MAPKAPK2, RPS6KA2, LAMTOR3, PLCB1, EWSR1,
SRRM2, TOP2A, STAT1, SREBF2, GATA6, RUNX1, GTF2I, NUP214, HNRNPK, PDE4D, RANBP3, DUSP6, ATF2, SPHK1, RCAN1, MAPT, CAPN2, SLC6A4, EPS8, EIF4EBP2, STAT5A, CIC, FBXO4, NOXA1, LMNA,
CALD1, IL16, PXN, SYN3, HSF1, SREBF1, SP1, GAB1, CASP8, ASB2, PDE6G, NFATC4, TH, PTPRR, MBP, KCND2, NR3C1, ARRB1, JUN, MCTS1, TSC2, ELK1, HDAC6, SNW1, ARHGAP31,
GRB10, SOS1, BCL9, DEAF1, NUP153, STAT3, GJA1, NR5A1, LAT, BCL6, NR0B2, SH2B1, BAZ1B, PRKCE, TOB1, GRK2, ETS1, PGR, MAP2K1, WASF2, MAGEA11, MRTFA, POU5F1, RGS19, IRF3,
CANX, GORASP2, RPTOR, UBTF, FOXO3, RPS6KB1, PTK2, BRAF, RPS6KA3, SMAD2, ESR1, NCOA2, STMN1, STMN2, STAR, AR, DUSP1, TWIST1, THRB, MED1, SPHK2, TAL2, RPS6KA1, PAPOLA, NEUROD1,
NCOA1, TCF3, SP3, PRKCZ, LYL1, H3-3B, CDK2, KLC1, GSK3B, CEBPA, BLVRA, POLR2A, RRN3, BSN, MAP2K2, DUSP5, MYOCD, LCK, TP53, EXOC7, PRKCA, CTTN, TAL1, ETS2, ZFP36,
STIM1, CCDC6, PPP1R1A, TTK, CEBPB, KRT8, ESR2, CDKN1B, EIF4EBP1, KARS1, ABLIM1, ZC3HC1, LIFR, PPARA, NFATC1, RARG, ITGB4, AEBP1, MAP1B, SHC1, RAF1, GATA1, RUNX2, BCL2, JUNB,
CDCA5, RPS6KA5, RPS3, FOS, IRS1, SPIB, JAK2, GAB2, AKT1, CRYAB, MAZ, PML, GATAD2B

Link: http://www.ncbi.nlm.nih.gov/gene/5595
